# HNF1B (HNF1 homeobox B) (part 1 of 4)

Organism: Homo sapiens
Source: GTRD 20.06
Method: at least one ChIP-seq meta-cluster of the factor in the promoter, -1000 to +100 bp from the transcription start site

Bound genes (9926):
GUCY1B1, RAB21, NSF, FGGY, TDRKH, LINC02901, TM9SF4, PPP2R5E, TTC23, FANCI, ASB7, MTF1, FOXJ3, TRIM39, SNORD20, MIR6081, RMP64, PRR14L, TMEM126B, HCG9, ADPGK-AS1, LRBA-AS1, H2BC12, AL050343.2, LRRC27,
ELAC2, AC125603.3, TSC22D3, TRIB1, PTPN4, ENSG00000186854, ZNF324, TP53, ENSG00000229539, AL133243.3, KLHL25, IMP3, CYP1B1-AS1, WARS2-AS1, ZNF444, FOXN2, STAM-DT, ENSG00000280893, PPIP5K2, VPS33B, CCDC30, ENSG00000228432, DDX1, ODF2, PSMD7-DT,
UQCC1, ENSG00000269110, ISG20L2, BCL2L1, CCNB2, UGT2B7, ENSG00000279048, ENSG00000279086, CDK13, TBC1D22A, CSNK2A2, CAB39L, UBE2D3, ODAD4, ENSG00000170919, VSIG10, DDX11, ZNF56P, HAUS5-DT, MTRF1, DOCK4, ANKRD23, ZMYND12, SRSF2, SP7,
ILRUN, CLUHP3, ARFIP1, AGA, ST3GAL2, CALCOCO2, ENSG00000115239, UNC79, PTPN23-DT, ENSG00000261886, SELENOH, MORN2, XPNPEP3, GCKR, CRACR2B, PSME3IP1, RNU6-571P, PTPN14, ADGRV1, MIR2117HG, ENSG00000258793, GSTK1, ENSG00000256206, DHX38, RPL14,
PDX1, ASCC3, DCP2, MROH1, ENSG00000250299, ZNF41, SNRNP40, THAP9-AS1, NSUN7, DDX55, RBM5, AC008764.5, NDUFAF6, ARMC8, AL355075.3, ERMARD, FGF14-IT1, LINC02541, HS1BP3-IT1, SNHG11, KDM4B, PATL1, TFG, FBXO45, HDAC6,
LINC01589, BCAR1, AC074286.1, APPL1, CCDC32, TIMM9, LOC100652967, SRSF3, RAB36, SNORD127, PXMP2, SYT9-AS1, U2SURP, GRID1-AS2, SMCR8, NEMP1, COMMD2, ENSG00000259380, CA11, TNIP2, CHRM3-AS1, CCDC88B, MTA2, MTHFD2, UBE2Z,
CYREN, ENSG00000269054, CDKL2, FRG1BP, ACBD4, PINX1, GNL1, ENSG00000266955, AC020978.4, WDR36, ENSG00000245750, KATNIP, RAD21, EMC1, DCTN6-DT, LINC02525, ENSG00000280035, TARS2, HLA-F-AS1, HOOK1, NAALADL2, NCOA4, ROR1-AS1, TMEM114, GLS2,
ENSG00000271888, AC114956.3, PTPRH, RGS20, RHBDD1, NDNF, UBXN4, NR2F2, SLX4IP, PPFIA2, SRCAP, ENSG00000259191, CDCA5, SYT7, MNAT1, MCM6, ATP5PO, ID1, CCDC134, NAT9, AK6, TRAF7, SOCS5, FRMD3, ENSG00000178636,
DET1, ENSG00000273269, ENSG00000213297, CFL1P1, ENSG00000272721, ENSG00000253930, RN7SKP288, SYVN1, PIWIL4, ZNF256, AC084346.1, MTMR9, HMOX1, GGA2, ZNF25, ENSG00000261056, KIAA2013, ZNF106, TSG101, CCNJ, AP3B1, TMEM109-DT, COQ7, KRR1, FERRY3,
RASGRP3, DDX41, TMF1, CXXC1, RNVU1-22, FIGN, SNORD54, CFAP43, HIF1A, UBR5, DNAJC3, SUGT1-DT, LINC00870, LINC01776, ENSG00000247853, TMEM147-AS1, CCDC121, ENSG00000203761, PRKDC, AIRIM, HSPA13, TTC13, HMGN1P33, OR2I1, FBXL17,
NAA25, RTKN, AC026803.2, POLR1G, ENSG00000254842, MRTFA, ENSG00000235957, CHSY1, CFAP20DC-AS1, CATSPER2P1, ENSG00000204872, ENSG00000250387, ENSG00000256966, RPL12, RBM39, MIR1302-3, VMP1, TBCK, ZNF620, POTEF, LINC02733, ZNF460, NT5E, ENSG00000268230, COA4,
RAG1, ENSG00000262728, VPS29, TUBA4B, DROSHA, PROSER1, FZR1, YWHAEP7, MMAB, SLC68A1, LINC00973, UBB, VLDLR-AS1, GGH, CEP55, MIGA2, LRRC58, ENSG00000260874, CENPN, ENSG00000223546, MIR3131, RNA5SP437, GMEB1, CTDP1, TIMM10B,
KLHDC9, RPL7A, QTRT2, RPS14, SLC22A11, EEF1D, AC002310.2, LOC124907725, LOC101927661, RTL6, ENSG00000259059, TCTN2, ARL14, VPS37B, CES2, ENSG00000242797, MRPS15, EMD, LACC1, LOC105370777, EXOSC8P1, PROC, TMEM260, ENSG00000196096, MDM4,
WDR43, ZNF490, ENSG00000215367, NECAP2, RCCD1, AGT, MIR4453HG, ENOX2, PFKFB3, HECW2-AS1, AL365436.2, ZNF395, CEP76, NARS2-AS1, ARHGEF10L, ENSG00000269038, SPAG7, PPP5D1P, HLA-L, ORC2, RAB7A, CEP44, ALDH3B2, ENSG00000234076, ENSG00000226652,
BABAM1, YARS1, HNRNPH2, SLC25A44, ATP5PF, ZNF420, ENSG00000234816, MTRR, SNORD53B, ATF2, DLX2-DT, GNL3L, POLQ, SUCO, RAB3IP-DT, TINAG, TMEM161A, LSM5, BTN3A2, MUTYH, PPEF1, ENPP3, RPE, ANKMY2, MIR4425,
ENSG00000169093, TERF1, GSK3A, ENSG00000232663, SHLD3, TRMT44, SERPINF1, AFG3L2, GCC2, ACAA1, RPL9, GHRHR, INVS, CPSF7, ANKRD28, NFIB, TXNL4B, XAB2, ENSG00000260519, PPP1R14A, GTF3C2-AS2, ENSG00000232970, PARS2, TANGO2, OSGEP,
FNIP1, SERTAD2, STK17A, ZNF567, NAP1L4, ATOSA, ZSCAN16-AS1, PKIA, DNAJC30, ATP8B1-AS1, HLA-V, CHMP2A, SPRED2, DLG2, DICER1, IQCH-AS1, ATL2, AL109933.1, KMT2E, ENSG00000254678, HIRA, RBBP8, WASF3, TXNDC9, RAF1,
B3GAT3, PRPF38A, ENSG00000124224, RPS8P8, ATP1B1, ENSG00000226819, NUDT16, SLC12A2-DT, CD2AP, ENSG00000181135, TMED7, COASY, AC009403.2, AC092675.1, SLC25A27, BTN2A1, GPS2, VPS33B-DT, CPD, DPYSL3, NKAP, HYCC2, TCF19, FAM86C1P, CFLAR,
SDC2, DCAF4, NEMF, PABIR2, UNKL-AS1, RNF8, RNF213-AS1, TIMM17A, MIR618, VPS50, ADORA1, TEX2, NFIC, FN1, TRMT10C, PIGS, MIR4727, S100PBP, CRY2, AC106037.3, UBL7, B4GALT7, ENSG00000139323, TMEM87A, ZNF273,
MAPKAPK5-AS1, DPCD, H2BC26, NR5A2, RPS20, COPS7A, RNU7-195P, ENSG00000268870, SNHG21, ETF1, OSBPL9, U2SURP-AS1, ARFGAP2, TMEM203, CNEP1R1, PARP6, SLC26A6, CYP51A1-AS1, GAR1-DT, RHPN1, PIERCE1, C16orf95, UPF3B, AC012313.9, OLR1,
BAHCC1, RELL1, CD70, SMAD1, ENSG00000251569, KIAA0753, ZBTB45, NUPR1, SNRPB2, SNORD25, UACA, HYDIN, CCDC78, ENSG00000224032, RBM15-AS1, KANK3, ENSG00000277755, ZNF837, UBASH3B, CYBC1, ATF7IP, AL513534.2, LOC122526780, TSLIG3C, HLA-DRB5,
AXL, ENSG00000236514, ENSG00000235159, SLC4A8-AS1, SSTR5-AS1, FUT4, DHCR24, CTNNBL1, RPS18, POLR1E, RNF103, FBXO34-AS1, NDUFA11, LMLN, FUNDC2, DACT3, AL353708.1, ZNF775-AS1, ZNF626, ENSG00000255508, BMS1, DACH2, SPINT2, THAP2, TIAL1,
AC131212.1, RPL7AP82, HAVCR1, AC067930.1, C21orf91, ENSG00000188185, HMGXB3, MT-ND4, ZNF668, TOP2A, ARRDC3, POGLUT3, ENSG00000279320, ATP10D, ENSG00000176912, CTH, ENSG00000171570, PIBF1, FERMT2, GFI1B, ADCY5, LAMA1, MRPL20, ENSG00000283234, FHL1P1,
PROM2, ENSG00000105889, INTS13, CLDN2, DANCR, NCBP3, RND3, MZT1, HAUS7, SRP14-DT, DRAM2, SNHG3, SNORC, MRPL44, PIP5KL1, CORO7-PAM16, NFXL1, SEPTIN7, TMEM143, FNDC3A, APBB2, ZNF575, GPX1, ING1, LINC01572,
PFDN5, ZNF681, YPEL2, PTPN6, ZNF18, SNRNP48, ENSG00000260352, MAP3K5-AS1, ARSK, ENSG00000214796, SLC2A3, HDAC11-AS1, NOC3L, VBP1, ENKUR, ENSG00000258711, RNA5SP320, BIRC5, ZNF780A, LOC124900473, TAF5L, EIF4G2, TMEM167B-DT, FRG1, MIR98,
ECSIT, CCNF, ENSG00000280388, PIN1, CDV3, SH3TC1, SNHG32, ZBTB3, CTSA, XPNPEP1, SH3KBP1, RARA, KCNG3, HUWE1, PRDX3, CXorf58, SLC20A2, HLA-DRA, VAV3, LONP2, DNAJC14, DPYD-AS2, TAF10, SHANK2, MPLKIP,
GORAB, GCH1, ACAD11, USP54, POMT2, SNORD114-22, AKAP3, GRIPAP1, ENSG00000250061, LOC105371006, PPP1R3C, ZNF546, NUP43, TMEM184C, HSPA14, AC008897.2, MED28, DTD1, MAP3K3, WDFY3, PCNP, KLC4, ZC3H7A, RNF138P2, STYK1,
RCL1, LRATD1, ARHGAP15, CYB5D2, DOCK7, CFAP276, IP6K2, MRPL50, CYCS, RNASE4, BX284668.6, SLPI, C1orf74, SNRPD3, LOC102723834, FOXA3, ANKRD13C-DT, PER1, BBX, LGMN, UEVLD, RNU6-264P, TGFBR3, FBXO28, DHX34,
ZNF799, PHKG2, RAB28, NARS2, DACT3-AS1, FAM216A, PAXBP1, WSB2, DENR, FBXO4, DAB2, CITED1, LRRC59, RNU6-1143P, SLC25A3, OGT, ZNF417, PIN1-DT, CFAP263, ADGRE5, ENSG00000272556, TCAM1P, YAE1-DT, TMEM128, AC144450.1,
AMER1, MYO1E, GULP1, MIR302C, TSACC, ZNF285, ENSG00000228709, DNAH5, AC139530.1, AC011466.1, COL7A1, SRSF5, MRPL30, FAM20C, KRABD3, ENSG00000255432, LOC107985532, RNA5SP243, NCAPG2, RNU6-136P, LIX1L, MADD, APOH, CWC22, AMN1-AS1,
DGCR8, GTF2IRD1P1, ZNF8-DT, OXSR1, TARS1, SPRED1, RNU6-999P, AL133304.1, HSPA9, DDX60, AL161937.1, ENSG00000272865, FN3K, DUS3L, SKIC2, SNORD114-20, CCDC167, EDF1, CAMSAP2, ZBTB40, PTPRG, CNPPD1, DSCC1, SQLE, PAF1,
NAXD, MPHOSPH8, LINC02029, INO80B-WBP1, UGT1A6, HMGCR, Metazoa_SRP, CHPF, HSPH1, PET100, SYPL1, ENSG00000280326, CEP126, ZFYVE16, ENSG00000280571, FAM217B, ZNF816-ZNF321P, TDP1, BLOC1S6, ING5, BCCIP, TMC7, IRF7, ENSG00000249881, PITPNA-AS1,
MAGI1, RFK, EP300, PNPT1, ENSG00000270316, NFX1, HABP2, BET1, HNF1A-AS1, SMAP1, LRRC41, ENSG00000258964, MIR9-3HG, PHF20L1, RNU1-6P, GTPBP4, RFX6, TRBJ2-1, ZGRF1, GLTPD2, ENSG00000064489, CREB5, VN1R11P, CCDC184, RBM48,
TCF4, EFCAB6, KDM1A, ENSG00000174840, ENSG00000272677, ENSG00000248121, SPATA2, MAP3K13, GSG1, MCPH1, TRUB2, ENSG00000227248, AL121944.1, CPSF2, ZNF692-DT, IRAG1, RGS5, TCEANC2, DAZAP2, CALM3, ENSG00000227543, CATSPERD, KBTBD6, MPND, ENSG00000225978,
NUDT19, ENSG00000214439, RAN, PRELID3A, PSMD4, BX323046.1, PEAK1, ENSG00000237945, YIPF6, TMEM234, GLDN, SFXN1, HMGXB4, POLE, PLEKHH2, AHSA2P, RN7SL15P, ENSG00000260729, SLC25A33, MAVS, NAT14, RPS10P8, IGF2BP2-AS1, FAM151B-DT, STAG2,
DCXR, LOC101927253, PRDX5, PTPDC1, HOXC6, FBXO10, ABHD16A, ENSG00000269388, ENSG00000234494, TSPAN14, TSR2, DNAAF6, ZNF519, GGA3, ZFTRAF1, MICB, KRT7-AS, TMEM179B, ELMOD2, ZNF529-AS1, ZNF639, FSIP1, ACOT9, LINC02739, LONP1,
HSPE1-MOB4, ZNF497, ENSG00000256943, SIPA1L1, PSME4, DIAPH1-AS1, PPP3R1, AC097641.2, DVL3, SETD5, CNTNAP1, ABCB10, LMAN1, TMEM161B, MIPEP, ITGB1BP1, C5, ENSG00000231988, SREK1, CLK4, ESAM-AS1, ENSG00000260526, STYXL1, RNU6-1081P, TMEM41B,
MT1X, MAB21L3, HIST1H3B, GTF2H4, ENSG00000280331, YBEY, RNU4ATAC, ELF1, SACM1L, PELP1-DT, KIF20A, ZNF267, RILPL2, EXPH5, B3GALNT2, PDRG1, DYNLT2B, ATAD5, SSBP2, SCRIB, SAPCD2, CKS2, MTCO3P12, RPUSD4, MT-TS1,
PPP2R1B, MORN4, WDR1, PRKRA, NIPSNAP2, LASP1, CHM, MBOAT1, DCAKD, RBM10, AL358933.1, DNAAF5, LMNB2, AL139286.2, MAP2K3, ENSG00000279268, IDH3A, NIPA1, RTCB, TPGS1, VPS11, RN7SL279P, CLYBL, OOEP, EIF3A,
SSBP1, VTRNA1-2, PTEN, PRPS1, POU3F2, ENSG00000257390, DYNC2H1, LYRM1, CHMP3, CFAP20DC, ARF4, CHILL1, LZTS2, SRRM2, COX20, MSANTD2-AS1, CHMP4B, GRK6, SNORD117, CDYL, VMA12, NEK10, PLIN2, STX8, MIR5689HG,
H2BC4, DDX11-AS1, DNAH6, ERCC6L, VPS8, ENSG00000263020, AP000864.1, RAB33A, PLCH2, MIR4530, ENSG00000281721, IPO11, DDX19A-DT, ENSG00000223473, AL596094.1, ITGB1-DT, NXT1, AC022784.3, DNAJC16, ENSG00000228624, POLR3H, KANK2, RNU6-387P, DUSP7, MYH9,
ATXN1L, HLA-B, PJVK, ENSG00000231529, LINC01635, DIP2A, PGAM1, ZNF350, ENSG00000280265, EFHD1, C22orf23, ENSG00000245958, ENSG00000262633, STRIP1, RNU6-1031P, SMYD4, CAMTA1, UIMC1, MKKS, CMTR1, KLF6, SERPINF2, AHNAK, TSC22D2, ZNF691,
EIF3D, TRIM69, GOSR1, QRSL1, PPP1R13L, WWP1, TBX2, FGF22, RNU2-63P, MNX1, LOC105370532, CCND1, MOCS3, ENSG00000253695, TRIM24, C15orf40, LINC02985, NUP93-DT, XPO1, ENSG00000255507, EN2, PBXIP1, DENND4A, FCHO1, AAAS,
SRI, GARIN1B, AC012358.3, ENSG00000251526, MEN1, RPL31P38, AL035420.3, UGT2B15, MT-TV, TOMM34, MISFA, STX18, DONSON, LSS, FAM86FP, ZFAND2A, IMPDH2, DMRT2, LONRF1, PDCD2, SHISA5, ENSG00000235494, MT-TY, ENSG00000224671, AP001432.1,
MECOM, DISP3, ST3GAL3, PPARD, ENSG00000267360, CUL3, FAM185A, TBC1D5, H2BC5, HEATR6, BHLHE40, USP34-DT, ENSG00000267191, ENSG00000220848, ATRAID, MON1B, TPT1, ALG8, EEF1B2, GSTM3, EIF3J-DT, THBS1, AANAT, CEP120, ENSG00000226580,
TBX15, SUB1, RSF1, SSU72-AS1, RNU6-652P, SLC60A2-DT, ENSG00000258325, HELLS, NCOA3, NFASC, PCCB, ZNF408, SLC1A5, SH3RF2, ZSWIM8, ZFAND4, SLC30A6-DT, TMEM170A, NPRL2, RASSF7, ZNF493, ZNF530, H3C11, CDC23, ENSG00000259827,
ZNF774, WDR31, SLC30A9, DNAI3, ZNF653, MTHFD1, ARMH4, NUP37, CDC45, ZNF875, POLR3C, ARHGAP25, DIS3L2, COPS4, BUB3, KAT5, NUP155, ENSG00000263293, HNRNPH3, CRTC3-AS1, NFKBIZ, ATP13A4, SAFB2, GTPBP1, MTHFD1L,
RN7SL431P, CCNA2, UQCC5, NME7, FAM43B, ARF3, TNPO1, MIR4470, PSMB2, GLCE, SLC22A8, SWI5, AASDH, TRIM68, ENSG00000245694, RBM27-POU4F3, GCNT2P1, WDR89, MMS22L, AC008676.1, DERL3, DGAT2-DT, SFSWAP, GDF5, LNC-LBCS,
CWF19L1, RNU5E-4P, ENSG00000267383, XRCC3, ENSG00000229582, RNF41, AC009996.1, ENSG00000267268, CCSER2, GSTO2, AGK, GTPBP3, TRIP12, DARS1, AC012038.2, WSPAR, AL160291.1, VOPP1, FAM161A, LINC02410, BMP6, ACSM1, XDH, DSE, STXBP4,
ENSG00000272508, GPSM2, ENSG00000233797, PIK3R3, AC083880.1, ATG101, DRC3, AL590644.1, BTF3L4, ACBD7, PKMYT1, ZMYM6, IKZF4, KRTAP4-6, BBS9, ZC3H15, SLC12A9-AS1, GSTM4, FAM111A-DT, TSGA10, RNF166, PLK1, ENSG00000256632, ENSG00000257433, LDHA,
ZMAT1, AL807757.2, BRD9, LRCH3, PSME3, MDM2, RHOF, ENO1-AS1, GPR180, TPCN1, ENSG00000249780, FBXO5, P2RX6, ENSG00000230918, IQCB1, GLTC1, CD101-AS1, CAT, LETM2, NFKBIL1, KBTBD2, SPNS1, SEMA3A, AC009269.3, ATP5F1C,
BMERB1, AC012313.7, TTK, SPINK1, MBD6, DENND3, BSCL2, HNRNPUL1, RBM12B, RRAS2, ENSG00000261348, NCAPG, TCEANC, ZNF582, DNAH12, STARD13, ATP5MC2, RPL26, LINC00886, MAP3K9-DT, ATR, CIAPIN1, WASHC3, TRIM41, SEMA6C,
PIP4K2B, CCDC22, PRPF3, PSMA1, FCRL3-AS1, KAZALD1-DT, UNKL, C1orf226, NASP, CSTF3-DT, POU2F1, CZIB, CSTF2, SNORD114-15, WDR77, AP1AR, BCKDHB, CAMKMT, RNPC3, ZCCHC2, AP005329.3, STPG4, XKR9, UQCRH, SNORD113-1,
CLDN6, INPPL1, SLC9A6, EDEM1, RTRAF, RNF123, RN7SKP290, F2, AC008875.1, SENP5, C6orf89, RAB11B-AS1, MINDY4, SAXO1, ANKRD27, LIMD1, SGSM1, GC, ENSG00000262099, AC004771.4, MED4, AC011509.1, WDCP, LINC00472, HOXB-AS3,
RNU6-285P, AHSA1, MAPK8IP3, GIN1, SETDB2, EIF3L, KRTAP2-4, PDZK1, GTF3C2, NUMA1, MT-TC, ENSG00000235214, MTRF1L, ENSG00000248092, SMCHD1, HLA-DMA, PPWD1, RNA5SP340, PHLDB2, ASPH, OXLD1, AL691403.2, CTNNBIP1, ZNF239, RNU6-298P,
ZNF764, ARIH2, ZRANB2, ZBED5, ENSG00000229212, SENP2, NDUFV1, CCZ1B, ATP7B, THSD7A, AP2S1, NMNAT2, UFC1, SNORD48, TCEA1, AC023137.1, AADACP1, HAUS6, AL136164.4, GDE1, EEF1A1P25, PRRT1, LACTB, MFSD6, MANF,
ENSG00000259900, ANKUB1, RNU5E-6P, MIR7155, AL590787.1, ZNF597, RBM6, RCC1, PPIA, HDLBP, ADM, C4BPA, GOLGA2, NICN1, ENSG00000275414, RNF181, EPRS1, NFKBIB, ERP44, DDX39B, MNS1, GPR3, EIF2B2, PDK3, ACSM3,
SUMO4, AC006159.2, AC135048.3, POC1A, CLUH, DKK1, MCF2L, RPP40, PEX1, CISH, ENSG00000249934, SLC39A3, BCO1, BFAR, SERPINI1, A1CF, AC103925.1, ABT1, MTURN, Z99572.1, SUN3, ENSG00000217825, UBXN1, SRD5A3-AS1, ENSG00000231770,
PIGT, MIR4726, WDR93, PC, GLI1, MIR3180-5, B3GALT9, PARK7, LINC02243, SLIRP, AL118558.3, MEGF9, ZBTB4, ENSG00000204709, PSKH1, TANK, Z97198.1, PEDS1, CANX, IFITM1, ENPP4, APEX1, RPL3, ENSG00000270890, BUB1B,
HTATSF1, KBTBD4, LOC107984948, ARHGAP18, RCN2, ULBP1, ATP6AP2, ENSG00000213310, RLIG1, STAT6, EMSY-DT, VHRT, MED1, SMG5, RTBDN, ENSG00000258677, AC004223.2, CCNDBP1, ENSG00000268400, AKAP1, PMS2P4, CDK5R2, ENSG00000236107, PTPRK, LRRC31,
CDK7, FBXW7, ENSG00000246250, METTL18, ZNF304, WDR54, ENSG00000263963, SNORD71, SNRPF, CCDC66, ENSG00000283485, C8orf44, SERTAD1, OTUD6B-AS1, AKIRIN1, MEAK7, CCDC12, ERCC8, GATAD1, KXD1, TMED8, ARL16, AL355310.1, GOLPH3, PEX19,
CHRM3, ENSG00000261717, KPNB1, ACAT2, LINC01126, SRP68, MTCL2, COX6C, MIR3142HG, ACLY, ORAI3, ENSG00000228825, HERC3, TMEM25, ENSG00000146147, ECI2, MED23, LOC105372321, TGFBI, RPS10, MDH1, HLTF, ENSG00000261821, DZIP3, WDR44,
AC092807.1, ENSG00000257097, AL138966.2, INPP5B, LMNB1-DT, PAGR1, ENSG00000257800, ACOT8, Z98752.4, NRBF2, PLAAT3, MAML3, DYNLT4, TENT5C-DT, NAA16, TRAPPC1, DDX18, DIXDC1, YME1L1, SMAD2, AC084125.1, IKBKG, RPL24, CCDC97, CFAP61,
RIOK1, BMS1P4, TRAF3IP2-AS1, TMEM230, RNVU1-6, MAP2K6, MIR378D2HG, PPP2R5A, YTHDC2, ZNF8, EBAG9, HS3ST3B1, ZNF185, AC245140.2, KCTD21, LRRC28, PGGT1B, HERC1, UBALD1, DMAC2L, ZNF473-AS1, PRPF40A, PAAF1, ENSG00000250222, SRRM1,
AL451137.2, SLC35E3, H2AC7, AC108752.1, ENSG00000229097, SARM1, ADGRG6, MPP2, MVD, TMCO1, ATG4B, RAB2B, MYL12A, TSPAN33, XPR1, AP001267.1, FH, SEL1L2, STK4-DT, COPS8-DT, FAM8A1, SLC71A2, ZNF699, PLD1, GALNT18,
TM4SF4, AL139288.1, PNPLA6, ZNF343, AP001437.1, MYO5C, MAP3K12, TTLL5, BTN2A2, PPA1, CNTD1, CP, PLCL1, ZNF652, AAK1, DNM1L, WWC2, KLF2-DT, AC104662.2, PNRC1-DT, AL161938.1, EHMT2-AS1, CENPW, LTA4H, CADPS,
H2AZ2, NANOS1, PLBD2, LRP4-AS1, BAZ2A, COG5, HIBADH, RPS13, ST8SIA1, ERVK3-1, AC008735.1, CHMP1A, FAM174A, PLEKHA8, GEN1, CBY1, TTLL12, POLG, RASSF6, MAP3K11, SEPTIN2, PGBD4, DMTF1, KDR, MAGI3,
NEPRO-AS1, UBE3B, UQCRQ, NHERF2, MTLN, NAT10, FAM111A, AUP1, ENY2, TATDN2, TFPT, SORBS3, CHD3, SCARNA16, CENPT, PLCD1, CBR3-AS1, MICOS13, UNC93A, PSMC5, ZSWIM6, AQP7, ENSG00000215790, TBC1D10A, TCEAL8,
SIRT6, GCN1, MIR2113HG, E2F3, ZNF252P-AS1, TMEM120A, JMJD1C, HIKESHI, SDF4, PHETA1, AL691482.3, ENSG00000213025, ANAPC2, MXRA8, TXNRD1, ENSG00000133961, ABHD4, BCL6, ZNF789, ENSG00000272869, MTIF2, ATP5MF, CDK11B, SPICE1, LINC01257,
MT-CO3, IRAK1BP1, MORN1, RTF1, CNOT1, GADD45A, SAFB, PPP1R12A, ENSG00000234627, AL590730.1, LINC00839, AC084871.1, TPRA1, ACAD9, VTRNA2-1, OIP5-AS1, ZDHHC1, SERPINA1, GATC, ENSG00000259544, CDK2AP1, SPG21, ENSG00000227110, ENSG00000269755, SMAD4,
ENSG00000163156, COX6B1, ENSG00000271040, POLR2F, ENSG00000283156, PSME2P3, TMEM97, SCD, MMP1, NDUFV1-DT, FBH1, SF3B1, SLBP, TRAF3IP2, TMEM218, RBL1, HYLS1, ATP6V1A, AC023906.3, PIMREG, ZC3H12C, SLC12A2, SF3B2, SOCS4, DHX33,
STX5-DT, MSH5, SLC30A1, SCARNA23, IL5RA, PDGFRA, BANF1, H2BC6, NBPF1, HSD11B1L, PRMT9, MIA2-AS1, RNASEH1-DT, TLE6, SLC22A5, HIST1H3C, WASHC2C, WDR26, ENSG00000225969, ANKDD1B, ENSG00000232098, ZSCAN5A, CAPZA2, CDK5RAP3, STAMBPL1,
CNOT9, FMC1, AFMID, FBXL2, USP53, H2AC9P, AC010761.6, AHCTF1, EXD1, SNORD69, MAU2, FAM32A, MIR4677, LRRC37A5P, MED8, TIMM23, DMD, ENSG00000260219, HJV, SLC41A1, TMEM192, SNORA20, AC011518.1, SNRPB, ATP2C1,
NRP2, MIR4482, GIPC1, SMIM26, CHMP7, SMG7-AS1, RNA5SP492, NFYC, PRC1, ZNF263, RN7SL244P, DNAJB6, TTC5, DBF4B, CSTF3, PHF6, VWDE, HSBP1, MRC2, ZNF282, RPP21, ECI1, NUCB1, RNF26, MKRN2,
PCNX3, ANKRD55-AS1, PLA2G4E-AS1, EFCAB7, TASP1, TMEM165, PCK1, SPATS2L, SLIT2, STX18-AS1, OSGEPL1-AS1, C2CD5, DENND3-AS1, ENSG00000256861, CHD9, PLGRKT, SPRY4, ILF3, PRIM2, RNASEK, ERCC6L2-AS1, PPP1R7, DNAAF19, STK35, MAGT1,
SDHAF1, SEC61G, TMEM9, ENSG00000272086, AP000769.2, RN7SL809P, SSB, OTUD6B, DMWD, JKAMP, DAXX, DIMT1P1, RNF128, LMO4, SS18, LRRC4C, PSMG2, RSL1D1, SAP30BP, KRCC1, AL358613.2, ENSG00000282988, CLCN2, YPEL5P2, CYB561D2,
SOX9-AS1, SNORD116-13, PIH1D1, CWC25, ENSG00000230955, SIAE, RNFT2, RBM12B-DT, NOP9, ENSG00000261431, FASTKD4, ENSG00000258256, CTDSP1, NR2F1-AS1, ENSG00000233396, AL008635.1, GADD45GIP1, ZC2HC1A, PICK1, SLFN12, PTS, NUDT8, ZNF43, MIR7150, MCM10,
PWWP2A, RPL38, ZBTB7B, ZNF430, CTNNB1, ASL, NRAV, RAB39A, LIMS1, AC007637.1, RPGRIP1L, ATP9B, SHC1, COA6-AS1, NCBP2AS2, TYSND1, SMG1P3, SNORD42B, ATP5MG, PAPOLG, PHIP, ENSG00000237301, BMPR1B, CABLES1, WFDC3,
ANKRD46, KEL, GPR137, CENPF, AFG2B, TRIM35, ASNSD1, BCL9, NUAK1, HAUS4, GPN1, STT3A-AS1, CENPQ, ENSG00000259522, NOL7, LGALS8-AS1, PPP1R15B, PAFAH1B1, SLC51B, CPEB1-AS1, PHF19, GNAI1, VRK2, SLC25A4, LENG8,
ENSG00000280132, COA3, ENSG00000229989, RFFL, TAF7, WDR75, NR1H4, FAM228B, SELENOF, CNDP2, MAML1, UFSP2, MATCAP2, ATIC, ENSG00000250496, FASTKD2, HCCS, ANXA4, AF129075.1, FBXO15, ENSG00000248101, ABCC10, ODR4, CWC15, ZC3H14,
LPAL2, HTD2, LRRC23, TM2D3, CDC26, TRPM6, ENSG00000245552, LINC02542, SUGP1, ENSG00000203804, METTL25, ZNF790-AS1, TIGD5, SCAF1, LRRIQ1, RNF141, NEAT1, PABIR1, KPTN, ZNF114, H2BC11, RNU7-49P, TAGLN2, NSFL1C, PKIG,
POC5, TMEM63B, TGFBR2, NAB2, AC067747.1, CERS5, HEG1, TSR3, ENSG00000275198, R3HDML-AS1, GID4, ENSG00000202360, AC080129.1, C12orf43, TMA7, ENSG00000238287, ZMAT2, MXD1, CREB3L3, LOC124902769, CYP8B1, ATG14, RPN1, LOC105377134, ENSG00000249773,
PUM1, ZNF709, PPP6R3, TNFSF15, DEPDC5, SNHG20, EBP, RHOBTB1, ENSG00000243694, CDC5L, MCCC2, FREM2, SELENOI, SHARPIN, BCAR3, CLDN10, UTP11, AC009486.1, MPZL2, PCSK4, CCDC195, GLIS3, ZNF880, ENSG00000257379, SUPT4H1,
INTS6-AS1, S100A10, IER3, AF111167.1, ARPP19, DTL, MSL3, ZNF213, SPP1, AP001442.1, RNU6-1251P, PBX4, TBC1D14, H2BC8, DOCK9, CARM1, ENSG00000225329, BBIP1, AGBL5, ATF4, TTC19, F13B, RBL2, LARP1B, AC015795.1,
FAM86JP, RRM1, SNORD15A, CPEB3, APMAP, RNY3, ZSCAN23, CTSB, LINC03017, SUGCT, ENSG00000272741, ARFGAP1, CLTC, SPCS2, B9D2, ZNF552, PPP1R37, RNU6-670P, RNF139-DT, ELOC, TIA1, TUT7, AIP, EOLA2-DT, AL031432.3,
KIFC1, ENSG00000203362, LOC124901861, PTOV1, SOX9, LOC105371083, AP5M1, NUDT5, SF3B4, SH2B1, LINC00484, ELMO2, PDK2, FARP2, FANCB, TBCB, TMEM69, AC022509.3, PSMC3IP, AC009118.2, TBCA, PFKM, RDM1P5, PPCS, KIF23-AS1,
MT-ND1, ENSG00000252211, ENSG00000264630, FNBP4, R3HDM1, FRMD4B, ENSG00000271543, FAM168A, TOP3B, ENSG00000242073, BLM, LOC105372165, TOP3A, TSPAN13, EED, GOLGA8A, SYTL2, SLC9B1, TBC1D31, TCTN1, FAM76A, AKTIP, AKAP13, GCHFR, ENSG00000229766,
H3C12, DLG1, ACOX1, ENSG00000225530, ID2-AS1, OVGP1, SMC6, MRPS18B, RPA1, CCDC137, TMEM53, MEF2C, STX1A, IL4R, CFAP70, MR1, SMYD5, ENSG00000230192, DRAP1, TMX2-CTNND1, ANXA2, LMBR1, CSE1L, NR2C2AP, ANAPC16,
LINC02709, GINS4, MORF4L2, AC008731.1, AQP9, RAB3D, HACE1, ENSG00000231304, PIH1D2, NBPF25P, DHX36, NDP, AL391262.1, ENSG00000279753, RFX1, ANG, DESI2, MAT2B, VKORC1, CASK, PLAU, FTSJ1, PHF8, MFN2, SRRT,
NBEAL1, C11orf58, WDR74, ZMYM4, ENSG00000255992, RAB23, ZNF768, KRT7, CKAP2L, AP001107.5, SLC2A12, ZNF692, DLGAP1-AS6, BAHD1, SLC35B4, PIKFYVE, STK32C, EML2, RPF2, FBXO27, RPL36AL, RN7SL306P, ZNF19, NUBPL, SOX2-OT,
ENSG00000244167, H2BC21, NXPE3, SLC17A1, GLUL, DYNC1I2, RPL35P9, CDK6, ETV2, ZNF226, ENSG00000266802, COMMD1, ENSG00000256514, KLHDC7A, CSTF2T, KLHL24, NPIPB8, RCE1, C9orf78, LDAH, RAB5IF, TXNDC17, SPDEF, CAPG, C4orf46,
ZNF561-AS1, AL132712.1, AL359711.2, LRRFIP2, ATP1B3, TMEM161B-DT, CDNF, SMPD4BP, THTPA, TFEB, RNA5S17, DXO, HPCAL4, FBXL12, UGCG, EHF, ENSG00000279809, IQCE, MAPK7, COQ8B, HOXC10, TIGD1, CDH16, FALEC, NEDD8,
CDC42EP3, TECPR2, SZT2, CROCCP2, ZKSCAN4, TTC12-DT, ARPC4-TTLL3, IFT22, RAB4B, MTARC2, EIF2AK1, NIFKP4, FAM151B, BNIP2, LRRC45, C1orf52, ZNF213-AS1, SIVA1, XRCC2, ARHGEF7, QSOX1, RPL17-C18orf32, TOP2B, WDSUB1, TM2D1,
AC073508.3, OAT, LSM14A, AKAP10, CC2D1B, ENSG00000281311, CTSF, ZFP90, CUEDC1, ARB2A, CENPP, GTF2I-AS1, TSLIG1, SOAT1, PRPF6, MNT, F2RL1, ULK4, SYT12, EXD3, ASXL1, FOXD3, SIGIRR, ENSG00000233656, CDC20,
DIAPH3, AP1S1, RRS1-DT, ENSG00000196301, YIF1B, NUMBL, INO80B, TLNRD1, DDX52, FAM193B, KIAA1143, NNMT, NRG2, CIP2A, AC006305.1, DHX9, MCAT, MT1F, PRPF39, DESI1, USP32, CEMP1, SCAMP1, CDK4, FJX1,
PRLR, RABGGTB, ADNP, PDE6D, GTF3C1, MARCKS, ENSG00000272894, ERGIC2, UPRT, SNHG19, PKIB, TNRC6B, SHMT1, ENSG00000254553, SSR1, KRTCAP2, ATP5MF-PTCD1, GRN, HMGCS1, H2AX, NINL, PI3, TAFA2, GNG11, NIP7,
NDUFC2, PNO1, ENSG00000256028, VEZT, GALT, WRAP53, CST13P, EXOSC6, KAT8, ENSG00000267001, FNBP1, CFAP418, SF3B6, TRIP11, ATP6V0A4, SPHK1, ENSG00000187534, CDKAL1, ENSG00000215380, ADH6, C9orf72, ZSCAN32, ZMYND8, MIR548D1, CCDC88A,
PKHD1, CYP4B1, CUL9, SLC37A4, ENSG00000270136, EIF2A, ZNF614, SLC7A11, ENSG00000248993, NANS, FAR1, PSMD7, SLC45A4, ENSG00000277447, NFKBID, ENSG00000251151, FIZ1, ENSG00000240216, PAICS, NCK1-DT, REPS2, AC104187.1, H4C3, AC020908.2, BCLAF1,
ENSG00000279236, LRRC47, AC083900.1, SNIP1, GLMN, VPS4B, MTHFR, AC008572.1, RPS15, STRIP2, FBRS, AC135050.5, GRAMD4, FUT8, CENPM, SMARCC1, HMG20B, TMEM263, TMEM44, TP53BP2, TFF3, ILK, ENSG00000253603, SHBG, C5orf22
